Organism: Homo sapiens
Source: Probes & Drugs

Targets (6):
- CYP3A4 (cytochrome P450 family 3 subfamily A member 4): biochemical pActivity 5.3
- ALDH1A1 (aldehyde dehydrogenase 1 family member A1): biochemical pActivity 4.45
- TSHR (thyroid stimulating hormone receptor): biochemical pActivity 8.0
- HSD17B10 (hydroxysteroid 17-beta dehydrogenase 10): biochemical pActivity 5.5
- TP53 (tumor protein p53): biochemical pActivity 8.3
- ACHE (acetylcholinesterase (Yt blood group)): biochemical pActivity 5.72

Compound: DIMPYLATE
